Structure: intermediate longitudinal fascicle
Species: Drosophila melanogaster
Database: Alliance of Genome Resources curated wild-type expression
Description: Longitudinal fascicle of the larval ventral nerve cord that is located in an intermediate position on the medial-lateral axis.
Identifier: FBbt:00005903
Parent terms: is a larval longitudinal connective

Genes expressed here (2):
- dlp (dally-like): (embryonic stage 17, immunohistochemistry) PMID:21500363
- Lk6 (Lk6 kinase): (third instar larval stage, in situ reporter)
